Relations of Homo sapiens SULF2 in MSigDB transcription factor motif sets, through Pathway Commons

SULF2 has its expression controlled by CUX1; FOXA2; FOXO4; HNF1A; LHX3; MAZ; ONECUT1; POU2F1; PRRX2; VSX1; ZHX2.